xenobiotic detoxification by transmembrane export across the plasma membrane
Canis lupus familiaris, Gene Ontology annotations

A process that reduces or removes the toxicity of a xenobiotic by exporting it outside the cell.

Identifier: GO:1990961
Parent terms: is a xenobiotic export from cell; is a export across plasma membrane; part of detoxification
Aspect: biological process
Evidence codes: IEA electronic annotation

Genes annotated directly: involved in, IEA (5):
ABCB1, ALDH3A2, RALBP1, SLC47A1, SLC47A2
